Organism: Homo sapiens
Source: Harmonizome dataset GO Biological Process Annotations
Set type: biological process
Association: gene-biological process associations from curated gene annotations
Measurement: association by literature curation

Genes (7):
- FGF10 (fibroblast growth factor 10)
- FGFR2 (fibroblast growth factor receptor 2)
- IL6 (interleukin 6)
- NKX3-1 (NK3 homeobox 1)
- PDGFB (platelet derived growth factor subunit B)
- SHH (sonic hedgehog signaling molecule)
- TNF (tumor necrosis factor)

Set: epithelial cell proliferation involved in salivary gland morphogenesis
The multiplication or reproduction of epithelial cells of the submandibular salivary gland, resulting in the expansion of a cell population and the shaping of the gland. (Gene Ontology, GO_0060664)
Link: http://amigo.geneontology.org/amigo/term/GO:0060664
